Disease: skin melanoma
Species: Danio rerio
Database: Alliance of Genome Resources disease annotations
Description: A skin cancer that has material basis in melanocytes.
Identifier: DOID:8923
Synonyms: cutaneous malignant melanoma; cutaneous melanoma; hereditary dysplastic nevus syndrome; malignant melanoma of skin
Parent terms: is a melanoma; is a skin cancer
Child terms with annotated genes: familial melanoma (10)
Evidence codes: IEA electronic annotation

Associated genes (40):
- aff4 (ALF transcription elongation factor 4): marker via orthology, IEA based on AFF4 (Hsa)
- agt (angiotensinogen): marker via orthology, IEA based on AGT (Hsa)
- arhgap44a (Rho GTPase activating protein 44a): implicated via orthology, IEA based on ARHGAP44 (Hsa)
- arhgap44b (Rho GTPase activating protein 44b): implicated via orthology, IEA based on ARHGAP44 (Hsa)
- brca2 (BRCA2 DNA repair associated): implicated via orthology, IEA based on BRCA2 (Hsa)
- ccl38.1 (chemokine (C-C motif) ligand 38, duplicate 1): implicated via orthology, IEA based on CCL2 (Hsa)
- ccl38.6 (chemokine (C-C motif) ligand 38, duplicate 6): implicated via orthology, IEA based on CCL2 (Hsa)
- cd40 (CD40 molecule, TNF receptor superfamily member 5): marker via orthology, IEA based on CD40 (Hsa)
- cdkn2 (cyclin dependent kinase inhibitor 2): implicated via orthology, IEA based on CDKN2A (Hsa)
- chaf1b (chromatin assembly factor 1, subunit B): marker via orthology, IEA based on CHAF1B (Hsa)
- ctcf (CCCTC-binding factor (zinc finger protein)): implicated via orthology, IEA based on CTCF (Hsa)
- ddr1 (discoidin domain receptor tyrosine kinase 1): implicated via orthology, IEA based on DDR1 (Hsa) | marker via orthology, IEA based on DDR1 (Hsa)
- dnmt3ba (DNA methyltransferase 3 beta, duplicate a): marker via orthology, IEA based on DNMT3B (Hsa)
- dnmt3bb.1 (DNA methyltransferase 3 beta, tandem duplicate b.1): marker via orthology, IEA based on DNMT3B (Hsa)
- dnmt3bb.2 (DNA methyltransferase 3 beta, tandem duplicate b.2): marker via orthology, IEA based on DNMT3B (Hsa)
- dnmt3bb.3 (DNA methyltransferase beta, tandem duplicate b.3): marker via orthology, IEA based on DNMT3B (Hsa)
- dre-mir-21-1 (microRNA 21-1): marker via orthology, IEA based on MIR21 (Hsa)
- dre-mir-21-2 (microRNA 21-2): marker via orthology, IEA based on MIR21 (Hsa)
- eml1 (EMAP like 1): implicated via orthology, IEA based on EML1 (Hsa)
- fanca (FA complementation group A): implicated via orthology, IEA based on FANCA (Hsa)
- fancd2 (FA complementation group D2): marker via orthology, IEA based on FANCD2 (Hsa)
- grm1a (glutamate metabotropic receptor 1a): implicated via orthology, IEA based on Grm1 (Mmu)
- grm1b (glutamate metabotropic receptor 1b): implicated via orthology, IEA based on Grm1 (Mmu)
- gstm.1 (glutathione S-transferase mu, tandem duplicate 1): implicated via orthology, IEA based on GSTM1 (Hsa)
- gstm.2 (glutathione S-transferase mu tandem duplicate 2): implicated via orthology, IEA based on GSTM1 (Hsa)
- gstt1a (glutathione S-transferase theta 1a): implicated via orthology, IEA based on GSTT1 (Hsa)
- gstt1b (glutathione S-transferase theta 1b): implicated via orthology, IEA based on GSTT1 (Hsa)
- hif1aa (hypoxia inducible factor 1 subunit alpha a): marker via orthology, IEA based on HIF1A (Hsa)
- hif1ab (hypoxia inducible factor 1 subunit alpha b): marker via orthology, IEA based on HIF1A (Hsa)
- icam3 (intercellular adhesion molecule 3): implicated via orthology, IEA based on ICAM1 (Hsa)
- mmp2 (matrix metallopeptidase 2): marker via orthology, IEA based on MMP2 (Hsa)
- mmp9 (matrix metallopeptidase 9): implicated via orthology, IEA based on MMP9 (Hsa) | marker via orthology, IEA based on MMP9 (Hsa)
- oca2 (oculocutaneous albinism II): implicated via orthology, IEA based on OCA2 (Hsa)
- pdcd4a (programmed cell death 4a): marker via orthology, IEA based on PDCD4 (Hsa)
- pdcd4b (programmed cell death 4b): marker via orthology, IEA based on PDCD4 (Hsa)
- ret (ret proto-oncogene receptor tyrosine kinase): implicated via orthology, IEA based on RET (Hsa)
- stat3 (signal transducer and activator of transcription 3 (acute-phase response factor)): marker via orthology, IEA based on STAT3 (Hsa)
- tyr (tyrosinase): implicated via orthology, IEA based on TYR (Hsa)
- vdra (vitamin D receptor a): implicated via orthology, IEA based on VDR (Hsa)
- vdrb (vitamin D receptor b): implicated via orthology, IEA based on VDR (Hsa)

Further genes annotated to more specific terms (9):
mitfb, pot1, cdk4, braf, xrcc3, stk11, mc1r, mitfa, tert
